# Tyrosinemia Type 3 (TYRO3)

Organism: Homo sapiens
Source: PathWhiz, Enrichment Map gene sets

Genes (11):
- HGD (homogentisate 1,2-dioxygenase)
- PAH (phenylalanine hydroxylase)
- TAT (tyrosine aminotransferase)
- HPD (4-hydroxyphenylpyruvate dioxygenase)
- YARS1 (tyrosyl-tRNA synthetase 1)
- IL4I1 (interleukin 4 induced 1)
- FAH (fumarylacetoacetate hydrolase)
- GSTZ1 (glutathione S-transferase zeta 1)
- FARSA (phenylalanyl-tRNA synthetase subunit alpha)
- FARSB (phenylalanyl-tRNA synthetase subunit beta)
- GOT1 (glutamic-oxaloacetic transaminase 1)

Identifier: PW000121
